valyl-tRNA aminoacylation
Xenopus laevis, Gene Ontology annotations

The process of coupling valine to valyl-tRNA, catalyzed by valyl-tRNA synthetase. The valyl-tRNA synthetase is a class-I synthetase. The activated amino acid is transferred to the 2'-OH group of a valine-accetping tRNA. The 2'-O-aminoacyl-tRNA will ultimately migrate to the 3' position via transesterification.

Identifier: GO:0006438
Parent terms: is a tRNA aminoacylation for protein translation
Aspect: biological process
Evidence codes: IEA electronic annotation

Genes annotated directly (2):
- vars1.S (valyl-tRNA synthetase 1 S homeolog): acts upstream of or within, IEA
- vars2.L (valyl-tRNA synthetase 2, mitochondrial L homeolog): acts upstream of or within, IEA
